Disease: autosomal dominant nonsyndromic deafness 2A
Species: Xenopus laevis
Database: Alliance of Genome Resources disease annotations
Description: An autosomal dominant nonsyndromic deafness that is characterized by high frequency progressive hearing loss and has material basis in mutation in the KCNQ4 gene on chromosome 1p34.2.
Identifier: DOID:0110558
Synonyms: autosomal dominant deafness 2A; AUTOSOMAL DOMINANT NONSYNDROMIC HEARING LOSS 2A; DFNA2A; DFNA 2 nonsyndromic hearing loss; KCNQ4-related condition
Parent terms: is a autosomal dominant nonsyndromic deafness
Evidence codes: IEA electronic annotation

Associated genes (2):
- kcnq4.L (potassium channel, voltage gated KQT-like subfamily Q, member 4 L homeolog): implicated via orthology, IEA based on KCNQ4 (Hsa)
- kcnq4.S (potassium channel, voltage gated KQT-like subfamily Q, member 4 S homeolog): implicated via orthology, IEA based on KCNQ4 (Hsa)
